# Progressive spondyloepimetaphyseal dysplasia-short stature-short fourth metatarsals-intellectual disability syndrome ORPHA:457395

Organism: Homo sapiens
Source: Enrichr library Orphanet Augmented 2021
Set type: genes associated with a disease
Resource: http://www.orphadata.org/

Genes (101):
ADAM10, ALG11, AP5M1, AQR, ASCC3, BTBD7, CCDC90B, CDC27, CFAP97, CHD9, CHM, CLN5, COG6, CPSF2, CSNK1G3, CUL5, DDX52, DIS3, EEA1, ERCC6L2, EXOC5, FBXL4, FER, FNDC3A, GDAP2,
GPATCH2, IBTK, ICE2, INTS6, KDM5A, KLHL28, KLHL7, KRABD5, LCLAT1, LCORL, LIN7C, MAP4K5, METTL14, MFAP3, MKLN1, N4BP2, NEK1, PCNX4, PEX13, PGM3, PIBF1, POFUT3, POLK, PPIL4, PPIP5K2,
PPP4R3B, PUS7L, RAB3GAP2, REV3L, RO60, RSPRY1, RUFY2, SCYL2, SEC23IP, SHPRH, SLC30A7, SLC30A9, SLC35A5, SLC35F5, SMARCAD1, SMC5, SNX13, SNX14, STAM2, STRN3, STXBP4, TAF2, TAOK1, TBC1D32, TBCK,
TCF12, TEX9, THUMPD1, TMEM106B, TMEM184C, TMF1, TNPO1, TOGARAM1, TRIP11, TRIP12, UBA6, UBR1, USP33, USP37, VEZT, VPS35, WASHC4, ZFR, ZNF148, ZNF225, ZNF268, ZNF292, ZNF451, ZNF480, ZNF644,
ZZZ3
